Disease: muscular dystrophy-dystroglycanopathy type B5
Species: Mus musculus
Database: Alliance of Genome Resources disease annotations
Description: A congenital muscular dystrophy characterized by autosomal recessive inheritance of muscular dystrophy with variable penetrance of intellectual disability and structural brain abnormalities that has material basis in homozygous or compound heterozygous mutation in the FKRP gene on chromosome 19q13.3.
Identifier: DOID:0110635
Synonyms: congenital muscular dystrophy 1C; congenital muscular dystrophy-dystroglycanopathy with or without impaired intellectual development, type B5; congenital muscular dystrophy, FKRP-related; MDC1C; MDDGB5; muscular dystrophy-dystroglycanopathy (congenital with or without impaired intellectual development), type B, 5
Parent terms: is a autosomal recessive disease; is a muscular dystrophy-dystroglycanopathy type B
Evidence codes: IEA electronic annotation; TAS traceable author statement

Associated genes (1):
- Fkrp (fukutin related protein): implicated via orthology, IEA based on FKRP (Hsa) | implicated, TAS (Fkrp<tm1Itl>) PMID:20675713
